# NEK11 IDG kinase ARCHS4 coexpression

Organism: Homo sapiens
Source: Enrichr library ARCHS4 IDG Coexp
Set type: genes whose expression correlates most with the named gene across public RNA-seq samples
Resource: http://amp.pharm.mssm.edu/archs4

Genes (299):
ANKRD66, CFAP73, APOBEC4, SPAG16, SPATA18, IFT52, RSPH10B, RNF19A, RP1, LRRC18, DZIP1L, TTLL10, CFAP184, TMEM67, CFAP100, SCGB1A1, CCDC170, DRC7, CFAP65, LRRC46, PLEKHG7, FHAD1, SPATA17, DRC1, TEX9,
DNAAF1, DNAH1, SPAG8, WDR49, HYDIN, DNAI1, DTHD1, DNAI4, KIF19, TSPAN1, MAPK15, ECT2L, CCDC89, EFHC2, ODAD4, TUBB4B, TSPAN19, ABCA13, ODAD1, LRRC10B, AC026348.1, DNAH2, RASSF9, CCDC146, SPAG1,
CFAP45, CR392000.1, SLC22A4, C11orf97, TEKT1, ARMC2, ALDH3B1, CFAP95, CIBAR2, DYNLT5, CCDC180, PHPT1, CFAP206, LRGUK, FBXL13, TUBA4B, MORN2, CLIC6, CCDC81, PIH1D2, SPEF2, CCDC78, PPP1R42, CCDC39, SLC44A4,
LRRC43, LRRC23, DEUP1, VWA3A, B3GLCT, CDS1, CDHR3, DCDC2B, ECRG4, IFT172, SCGB3A1, CYP4B1, SLPI, SPAG6, TPPP3, CARF, TSNAXIP1, AXDND1, H4C11, DNAH7, CIMIP1, EFHC1, IFT46, C11orf16, CABCOCO1,
BBOF1, DNAH5, ERICH3, ZMYND12, CCDC40, LRTOMT, NEK10, VWA3B, GABRG1, CCDC190, CFAP53, FNDC7, ADH7, DRC10, NOL8, CFAP61, FAM229B, DYNC2H1, DRC11, H4C6, KIF27, BPIFB1, CD164L2, PRR29, TEKT4,
RIBC1, DNAH10, SNTN, CFAP96, SPEF1, CFAP44, CIMIP2B, RSPH1, CFAP141, RSPH10B2, GAS2L2, FSIP1, DLEC1, AGBL2, WFDC6, BBS9, FAM81B, ALDH3A1, C1orf87, ENKUR, TEX26, SRD5A2, CYP2F1, DNAJA4, CFAP52,
KATNIP, CFAP43, CIMAP3, TMEM231, RSPH4A, CXCL17, LOC102723475, CELSR1, CSPP1, UBXN10, STON1-GTF2A1L, DRC2, ATP2C2, CCDC17, ZMYND10, AIM2, AK7, DNAAF6, TTC29, DNAH6, MLF1, BPIFA1, AQP5, PPIL6, SLC9C2,
TTC6, ECM2, CLXN, DNAI3, PIERCE1, TMEM106C, CNGA4, RAB36, DRC9, CFAP144, TCTN2, PACRG, MAP3K19, LRRC9, IQCH, DRC3, DNAAF11, DCDC1, TSGA10, CCDC33, CATSPERD, FOXJ1, CCDC60, ROPN1L, MS4A8,
CFAP91, ZDHHC1, CFAP161, CFAP276, HIPK3, LRRIQ1, DYNLRB2, RGS22, CFAP77, C6orf118, CHST9, COX7BP1, SAXO4, CETN2, CFAP299, CFAP157, SAXO2, FRMPD2, HEATR5A, DNAH11, ODAD3, CFAP54, FAM216B, AMY1C, NME5,
NWD1, ZNF474, CIMAP1B, MORN5, SDHAF4, PLEKHS1, DNAH9, WDR38, SLC39A12, CFAP46, RP11-467J12.4, LRBA, STOML3, CACNG6, CAPS, CFAP90, FANK1, SPATS1, MDH1B, MARCHF10, CFAP221, RABL2B, CFAP70, CDHR4, KCNRG,
ERGIC3, ARMC3, IQUB, LDLRAD1, CFAP47, SPA17, TTLL9, CFAP300, HOATZ, DYDC2, DNAI2, RABL2A, ADGB, SPAG17, DNAH3, CAPSL, DNALI1, WFDC2, LRRC71, C7orf57, PSENEN, CROCC2, DNAAF3, IFT140, DNAI7,
NHLRC4, NPHP1, AC007899.3, RSPH3, RHBDD1, CFAP57, AGR3, ZBBX, CFAP263, CEP126, CCDC30, CRACDL, DNAAF8, MSMB, DAW1, TMEM190, CFAP126, ODAD2, TMEM232, AKAP14, CCDC187, PRDX5, RPS15AP16, DNAH12
